Set: cardiac chamber morphogenesis (GO:0003206)
Species: Danio rerio
Database: FishEnrichr library GO Biological Process GeneRIF Predicted zscore
Set type: genes predicted for the term from their co-expression with genes already linked to it

Genes (82):
- akt2 (AKT serine/threonine kinase 2)
- hgfa (hepatocyte growth factor a)
- tpm4a (tropomyosin 4a)
- inppl1a (inositol polyphosphate phosphatase like 1a)
- tmem88a (transmembrane protein 88 a)
- popdc2 (popeye domain cAMP effector 2)
- vclb (vinculin b)
- isl2a (ISL LIM homeobox 2a)
- fgf3 (fibroblast growth factor 3)
- nkx2-5 (NK2 homeobox 5)
- hspb11 (heat shock protein, alpha-crystallin-related, b11)
- nppa (natriuretic peptide A)
- trim63a (tripartite motif containing 63a)
- dld (deltaD)
- uqcrb (ubiquinol-cytochrome c reductase binding protein)
- avpr1aa (arginine vasopressin receptor 1Aa)
- dtnba (dystrobrevin, beta a)
- cdh2 (cadherin 2, type 1, N-cadherin (neuronal))
- cdon (cell adhesion associated, oncogene regulated)
- myo18ab (myosin XVIIIA b)
- yap1 (Yes1 associated transcriptional regulator)
- cap2 (cyclase associated actin cytoskeleton regulatory protein 2)
- ppp2r3a (protein phosphatase 2, regulatory subunit B'', alpha)
- popdc1 (popeye domain cAMP effector 1)
- alcama (activated leukocyte cell adhesion molecule a)
- rbm24a (RNA binding motif protein 24a)
- gas6 (growth arrest specific 6)
- smad1 (SMAD family member 1)
- rock2a (rho-associated, coiled-coil containing protein kinase 2a)
- tbx20 (T-box transcription factor 20)
- vdac2 (voltage-dependent anion channel 2)
- kcnh6a (potassium voltage-gated channel subfamily H member 6a)
- tnnt2a (troponin T type 2a (cardiac))
- cav3 (caveolin 3)
- slit3 (slit homolog 3 (Drosophila))
- jam3b (junctional adhesion molecule 3b)
- lamb1a (laminin subunit beta 1a)
- zeb1b (zinc finger E-box binding homeobox 1b)
- neurog1 (neurogenin 1)
- mef2ca (myocyte enhancer factor 2ca)
- asic4b (acid sensing ion channel subunit family member 4b)
- efnb2b (ephrin B2b)
- srgap2 (SLIT-ROBO Rho GTPase activating protein 2)
- gata4 (GATA binding protein 4)
- meox1 (mesenchyme homeobox 1)
- gata6 (GATA binding protein 6)
- six1b (SIX homeobox 1b)
- smyd1b (SET and MYND domain containing 1b)
- nppb (natriuretic peptide B)
- msrb3 (methionine sulfoxide reductase B3)
- hspb7 (heat shock protein family B (small) member 7)
- mustn1b (musculoskeletal, embryonic nuclear protein 1b)
- znf385c (zinc finger protein 385C)
- bmp10 (bone morphogenetic protein 10)
- ephb4a (eph receptor B4a)
- rnf207b (ring finger protein 207b)
- actn2b (actinin, alpha 2b)
- spns2 (SPNS lysolipid transporter 2, sphingosine-1-phosphate)
- plod1a (procollagen-lysine, 2-oxoglutarate 5-dioxygenase 1a)
- aqp8a.1 (aquaporin 8a, tandem duplicate 1)
- six3b (SIX homeobox 3b)
- foxc1a (forkhead box C1a)
- gapdh (glyceraldehyde-3-phosphate dehydrogenase)
- wwtr1 (WW domain containing transcription regulator 1)
- tgfb2 (transforming growth factor, beta 2)
- actc2 (actin, alpha, cardiac muscle 2)
- ldb3a (LIM domain binding 3a)
- col18a1a (collagen type XVIII alpha 1 chain a)
- sulf1 (sulfatase 1)
- gata5 (GATA binding protein 5)
- mcamb (melanoma cell adhesion molecule b)
- mical2a (microtubule associated monooxygenase, calponin and LIM domain containing 2a)
- cav1 (caveolin 1)
- ednraa (endothelin receptor type Aa)
- dusp6 (dual specificity phosphatase 6)
- unc45b (unc-45 myosin chaperone B)
- lrrc39 (leucine rich repeat containing 39)
- tbx5a (T-box transcription factor 5a)
- myh10 (myosin, heavy chain 10, non-muscle)
- hsp90aa1.1 (heat shock protein 90 alpha family class A member 1, tandem duplicate 1)
- atf6 (activating transcription factor 6)
- myod1 (myogenic differentiation 1)
